Organism: Homo sapiens
Source: Harmonizome dataset Pathway Commons Protein-Protein Interactions
Set type: interacting protein
Association: protein-protein associations from low-throughput or high-throughput protein-protein interaction data
Measurement: association by data aggregation

Genes (826):
SNAP29, SH3PXD2A, PPP1CA, PPP2R5D, SEL1L, ZWINT, APC2, PATJ, EXOC5, ARF4, TCHP, DOCK5, UBC, EPB41L2, YWHAQ, PLEKHA5, PAK4, RAB5B, CDC5L, EPS8L2, STEAP3, SHOC2, CASK, KIF2A, GOPC,
ADRM1, BCL2L1, TOX4, PDS5B, EPS8, USH1C, ANKRD11, PDCD6IP, LZTS2, TANC2, AP3D1, HYOU1, STK3, LIMA1, RASSF10, SEC61A1, UNC93B1, NAPG, SAR1A, DMTN, PPP1R13B, ATP6V1D, TP63, ANXA2, TIAM1,
ATP5IF1, CCDC6, NCKAP1, AGAP3, MIPOL1, SEPTIN7, COPG1, MAST2, TLN2, DIDO1, VAMP8, STX18, HSPA4L, BCL2L2-PABPN1, ANXA11, PI4KB, CRTC2, CRTC3, CEP72, IPCEF1, SNX4, GDI2, BAD, DCTN3, RAB18,
TBK1, TXLNG, RTN3, RALGPS2, JCAD, RAB1A, MAPK3, VAPB, TRAPPC14, BCL2, HSPH1, PUM1, SMAD4, GNAI2, SKP1, DNM2, CDC25C, RHOT2, PITPNB, TEAD1, PALS1, PDCD4, PKN2, PDLIM7, URGCP,
VAV2, GNAI1, DVL3, SCFD1, SEC23A, COG3, PLEKHG1, ARHGEF2, STXBP2, ADAM10, DGKK, SH3RF1, RAB11FIP2, RINT1, EP300, MYO7B, OSBPL10, SWAP70, SCARB2, CHMP1A, EIF4E2, CDK16, ASPSCR1, RAB33B, STX3,
BCAP29, PLEK2, PLEKHA1, ARL8A, PDZD11, MAP2K4, PTPN1, GNAS, NF2, KIF4A, ANKRD26, RAB5C, DDB1, STAM, RADIL, CLASP1, SAMD4B, IRS4, ERLIN2, NIPSNAP1, RANBP17, ZFP36L2, ANXA9, UTP14A, PPP1R8,
FLNB, ATG5, SIPA1L2, COG4, MPDZ, DVL1, ADISSP, SRRM2, CANX, CPAP, CDK18, ANXA7, PRICKLE1, SIAH1, RBX1, RAB19, BCAP31, WWP2, WASF2, ILKAP, SNAP23, MAD2L1, SNX3, OFD1, VPS36,
FASN, LUZP1, RAPGEF2, MKI67, CEP170, BAZ1A, CNTROB, PRKDC, RUBCN, RTKN, PPFIA1, RPAP3, LSR, GNB1, MTOR, TSC2, STXBP4, PRKAB1, AFG3L2, KIF1B, NSF, EIF2D, SHROOM3, CHD4, NAE1,
FRMPD3, PIK3R4, CSNK1A1, RAB11FIP1, SPECC1L, EHD1, G3BP1, PPP1R18, ATP6V1E1, HTT, PRAF2, GIGYF1, CHMP5, NOTCH1, VPS25, TBC1D22A, NELFB, PSMC3, USP54, ENTR1, USP9X, PPP1CC, NME7, LRCH2, ANXA6,
PHLDB2, COPE, GRIP1, BLOC1S5, CAMKK1, NIPSNAP2, SNX13, PPP1R9B, SIGMAR1, DYNC1LI2, CDC42, ATP6V1A, CDCA2, RAB10, MCMBP, EXO1, RHOT1, MCM7, SHB, GNA11, RACGAP1, CCDC85C, ARHGAP35, WWC1, EXOC6,
SEPTIN11, RAC1, TJP2, VTI1A, PIK3C2B, COPB2, AMBRA1, ELMO3, KIF20B, PLA2G4A, EIF2B1, IQGAP3, GOSR1, DYNLL1, PPP5C, CSNK2A1, RALA, PPP1R2, SRGAP2, SERPINB4, NINL, NCKAP5L, RUVBL2, RAE1, EXOC7,
AHNAK, USP4, STARD5, SCAMP3, CEP192, MAP2K2, LARP1, RAB23, YWHAG, MAP3K2, NRF1, TXLNA, RAB9A, EHD4, DCTN2, PPP1R9A, KIF5B, SIAH2, ARHGAP8, FGD4, MARK1, SUMO2, BLTP3B, ATP6V1B2, RAB5A,
PDS5A, CCND1, STX16, SH3RF3, VAMP3, RAB21, TPRN, RABEP1, ANXA5, XPR1, CCDC85B, AP1M2, TRABD, SNX5, CDK1, PHB2, MCM2, STX12, BET1, VPS16, CHD3, DOCK1, ATP6V1H, SIPA1L3, PDRG1,
RALB, ARCN1, STOML2, STAT3, TMED10, VPS33A, PDCD6, SNX1, RRP1B, S100A7, MARK2, SEPTIN2, CNST, COMMD3, EIF2B2, RHOA, RAF1, STX17, ZFYVE1, PPP4R3A, HCFC1, DPF2, RSU1, SLC30A9, RASL11A,
NRBF2, SORBS1, LIMD1, NCKIPSD, GPRC5A, CYFIP2, CCP110, PPM1H, STX5, SLC27A4, VASP, PRKCI, TAP1, TJP1, DCAF7, SCAMP1, TCOF1, SAMD4A, PITPNA, CDIPT, CNN2, HSPA8, ERGIC3, NRAS, DOCK7,
ERP44, ZFYVE9, XPOT, PARP8, ERBIN, RAN, TEC, DNMBP, NIN, TP73, CSNK2B, EPB41L3, SMAD2, SCFD2, MAPRE1, RAPGEF4, PIH1D1, CDC42BPB, STUB1, URI1, GSK3B, SMC3, SNPH, SEPTIN9, PFDN2,
WASHC2A, ZCCHC8, AFDN, DNAAF10, ARID1A, TLN1, VPS4A, WDR82, ACOT11, ATP6V1C2, SFT2D3, PPM1A, SLC25A6, TRAPPC9, LATS1, PLEKHG3, NHERF2, DDX6, ZFPL1, RPS6KA5, NELFA, SEC61B, PRKAB2, AMPD2, UCHL3,
PPP3CB, FUBP3, RASAL2, C1QBP, RABL3, RAPGEF6, TAP2, CHP1, CHMP2A, SMC1A, NOTCH2, RABL6, AMOTL2, UNC119, ATP6V1C1, TRIM28, CTSD, SEC22B, LGR5, TRIM32, SACM1L, EIF4ENIF1, TRAPPC3, YWHAH, ZW10,
IQGAP1, YES1, PRICKLE3, VAMP7, TNRC6B, BCCIP, CEP170B, ARID1B, RIF1, MRPL20, TPD52L1, MAP2K1, PIK3C3, XPO4, BECN1, CLIP1, ABR, YAP1, TBC1D1, VPS33B, STAG1, RASSF9, TRIM24, TFRC, PLEKHA2,
SCAMP2, WASL, AMOT, BCL9L, CPNE3, ATP6V0D1, VPS4B, USE1, PPP1CB, TNFAIP8, AZGP1, WNK1, HDAC5, RAB7A, CTNND1, SGK3, COPZ1, LGMN, ULK3, VPS28, IQGAP2, AP2B1, KIF1C, SACK1B, VPS18,
ATXN7, SAPCD2, ANXA1, TBC1D4, UVRAG, GAPVD1, RBBP4, DOCK6, R3HDM1, EDC3, KSR1, FLOT1, PLEKHH1, ATG7, GSPT1, CRTC1, PIN1, TBC1D22B, BCAR1, PKP2, SMC2, DENND1A, UHRF1, RAP1GDS1, APP,
RIMS1, SDF4, DOCK11, TM9SF1, RAP1A, CDC42EP1, VPS37B, RELA, TTC28, ATG14, RANGAP1, MAPK7, WBP2, NIBAN2, PKP4, PTK2, STX4, TRAPPC10, CCDC50, SMR3B, AP2A1, SCP2, DZIP3, RHEB, YWHAZ,
RANBP1, KIF1A, GGCT, USP8, CGN, CLTC, IRS2, KLC2, SNRPD2, SNX14, PPP1R7, BIN1, KIFC1, RAP2B, KLC1, VPS35, GBF1, RASSF8, DST, MAPK1, CEP85, NCAPG, SLC25A33, PRKAG1, PLA2G4B,
CPVL, FOXO3, CYLD, VPS26A, DIAPH1, PFKFB2, PTN, KIAA1549, ANAPC1, MAGI1, DENND4A, PSEN1, R3HDM2, SIPA1L1, RICTOR, TAGLN2, NME2, RSF1, SYNJ2BP, TRRAP, MOSPD2, CTNNB1, MOB1A, SPTBN1, MPHOSPH9,
IST1, VPS29, VAC14, MARK3, TBC1D7, REEP4, EXOC2, MTMR12, LRCH4, AP1G1, STXBP3, SEPTIN14, GOLPH3, WWTR1, CPNE1, HDAC4, HLA-C, POLR2E, DENND4C, TOM1, VPS51, ARAF, ABLIM1, RAB11B, RAB6A,
SPRR2E, COPB1, MAP2K3, KLC4, RMND1, ANXA4, STARD10, NRBP1, LRP10, EPHA2, CBL, HSPA1B, RUBCNL, MAPK8IP3, EEF1A1, SHKBP1, PPP1R11, PPP1R13L, CKAP5, RABAC1, NADK, PTP4A1, RACK1, CSTA, BAZ1B,
RAB2A, NSMCE3, BLOC1S6, HGS, PGAM5, OSBP, DUSP3, MAPK8, SSX2IP, JAK1, RRAS2, RAB8A, CENPV, ACTN4, ERGIC1, RASSF7, YWHAB, RAB35, CLTA, MAST3, TRIP11, ATP6V1G1, REEP1, SNX12, KIF5A,
EXOC1, RAB17, LATS2, PFDN6, RBM15, SORBS2, TRAPPC4, SEH1L, SNX2, CSPP1, SMARCD1, VAPA, ATM, PTOV1, TBC1D5, KIF23, CDK5, MAPK14, CACYBP, EXOC3, CISD2, PPP1R10, TP53, CSNK2A2, FNBP1L,
ARHGEF10L, TBKBP1, FAM53C, SERPINB3, LMO7, CADPS2, CDK4, TEAD3, ANXA3, NUP50, SUMO3, OSBPL3, ARAP1, DYNC1I2, ARL1, MYH9, NF1, ERLIN1, EPS8L3, CFL1, AIDA, PLK1, KCMF1, PTPN14, SEPTIN10,
GIGYF2, PRKAR2A, BRAF, STAMBPL1, PLS1, STAT1, VANGL1, MTREX, SEPTIN8, EXOC4, PPHLN1, PCBP1, XPO7, PIK3R1, SCRIB, TPX2, HSPA4, ARL2, ACAP2, PLEKHA7, KIAA1671, EIF2B4, RAB3GAP1, CAB39, LAMP1,
ARF1, YWHAE, SPICE1, CRK, ALMS1, ASAH1, GOSR2, KLC3, NUDC, A2ML1, TSC1, PLIN3, MAPKAPK3, ECPAS, EXOC8, PLEKHF2, PPP2CA, SNF8, LMTK2, NAV1, SMC4, AKT1S1, PIK3C2A, AGK, PPFIBP1,
VTA1, ATP6V0C, MYOF, HOOK1, HDAC7, CLASP2, EIF2B3, BAIAP2, DYNC1H1, RAB43, GRIPAP1, PLEC, CDK17, GLYR1, WWP1, YLPM1, GOLIM4, CHMP1B, C1orf35, VIPAS39, CNPY3, S100A14, AMOTL1, KIAA0930, GAA,
SEC31A, ZWILCH, PSMD9, CEP250, PHB1, RAB14, SHROOM2, GRB2, PRKCD, SYK, LIN7C, PTPN13, MVP, SYNE2, KIF18A, ARL6IP1, ECSIT, GNAI3, EIF2B5, MAPK8IP2, GARRE1, PARD3, DVL2, CALR, DGKQ,
RAB13

Gene set: TP53BP2
tumor protein p53 binding protein 2. This gene encodes a member of the ASPP (apoptosis-stimulating protein of p53) family of p53 interacting proteins. The protein contains four ankyrin repeats and an SH3 domain involved in protein-protein interactions. It is localized to the perinuclear region of the cytoplasm, and regulates apoptosis and cell growth through interactions with other regulatory molecules including members of the p53 family. Multiple transcript variants encoding different isoforms have been found for this gene. [provided by RefSeq, Jul 2008] (NCBI Entrez Gene Database, 7159)
Link: http://www.ncbi.nlm.nih.gov/gene/7159
